Organism: Homo sapiens
Source: Harmonizome dataset GO Molecular Function Annotations 2023
Set type: molecular function
Association: gene-molecular function associations from curated gene annotations
Measurement: association by literature curation

Genes (60):
- ACP4 (acid phosphatase 4)
- ALKAL1 (ALK and LTK ligand 1)
- ALKAL2 (ALK and LTK ligand 2)
- ANGPT1 (angiopoietin 1)
- ANGPT2 (angiopoietin 2)
- ANGPT4 (angiopoietin 4)
- ARHGEF16 (Rho guanine nucleotide exchange factor 16)
- BLNK (B cell linker)
- CBL (Cbl proto-oncogene)
- CBLB (Cbl proto-oncogene B)
- CBLC (Cbl proto-oncogene C)
- CPNE3 (copine 3)
- DOCK4 (dedicator of cytokinesis 4)
- DUSP3 (dual specificity phosphatase 3)
- ELMO2 (engulfment and cell motility 2)
- FIZ1 (FLT3 interacting zinc finger 1)
- FLT3LG (fms related receptor tyrosine kinase 3 ligand)
- FRS2 (fibroblast growth factor receptor substrate 2)
- FRS3 (fibroblast growth factor receptor substrate 3)
- GAB2 (GRB2 associated binding protein 2)
- GAB4 (GRB2 associated binding protein family member 4)
- GAS6 (growth arrest specific 6)
- GFRAL (GDNF family receptor alpha like)
- GRB14 (growth factor receptor bound protein 14)
- HYAL2 (hyaluronidase 2)
- IRS1 (insulin receptor substrate 1)
- ITGAX (integrin subunit alpha X)
- LRP4 (LDL receptor related protein 4)
- MAP3K7 (mitogen-activated protein kinase kinase kinase 7)
- MST1 (macrophage stimulating 1)
- MST1L (macrophage stimulating 1 like (pseudogene))
- NCK1 (NCK adaptor protein 1)
- NRG1 (neuregulin 1)
- NRG3 (neuregulin 3)
- PCNA (proliferating cell nuclear antigen)
- PIK3R1 (phosphoinositide-3-kinase regulatory subunit 1)
- PIK3R2 (phosphoinositide-3-kinase regulatory subunit 2)
- PITPNM1 (phosphatidylinositol transfer protein membrane associated 1)
- PITPNM2 (phosphatidylinositol transfer protein membrane associated 2)
- PITPNM3 (PITPNM family member 3)
- PTPN1 (protein tyrosine phosphatase non-receptor type 1)
- PTPN11 (protein tyrosine phosphatase non-receptor type 11)
- PTPN14 (protein tyrosine phosphatase non-receptor type 14)
- PTPN2 (protein tyrosine phosphatase non-receptor type 2)
- RACK1 (receptor for activated C kinase 1)
- RNF41 (ring finger protein 41)
- SH2B1 (SH2B adaptor protein 1)
- SH2B2 (SH2B adaptor protein 2)
- SH2B3 (SH2B adaptor protein 3)
- SHC1 (SHC adaptor protein 1)
- SHC2 (SHC adaptor protein 2)
- SHC3 (SHC adaptor protein 3)
- SHC4 (SHC adaptor protein 4)
- SOCS5 (suppressor of cytokine signaling 5)
- SQSTM1 (sequestosome 1)
- TOB1 (transducer of ERBB2, 1)
- TP53 (tumor protein p53)
- TRADD (TNFRSF1A associated via death domain)
- TRAT1 (T cell receptor associated transmembrane adaptor 1)
- UXT (ubiquitously expressed prefoldin like chaperone)

Set: receptor tyrosine kinase binding
Interacting selectively and non-covalently with a receptor that possesses protein tyrosine kinase activity. (Gene Ontology, GO_0030971)
Link: http://amigo.geneontology.org/amigo/term/GO:0030971
